# Pax3 (paired box 3) (part 3 of 3)

Organism: Mus musculus
Source: UniBind robust binding sites
Method: ChIP-seq peaks with a well-placed motif match, within 1000 bases of a transcription start site; from most of the collection's experiments

Genes with a site, most supported first, continued:
Entpd6, Fkbp1a, ENSMUSG00000087433, Sdcbp2, Snph, Trib3, Sox12, Id1, Bcl2l1, Tm9sf4, Tspyl3, Pofut1, Plagl2, Kif3b, Asxl1, 2500004C02Rik, Actl10, E2f1, Pxmp4, Zfp341, ENSMUSG00000097602, Ahcy, ENSMUSG00000109877, Dynlrb1, Pigu,
Mir695, Trpc4ap, Eif6, Gm16098, Gdf5, Ergic3, 6430550D23Rik, Fer1l4, Nfs1, Romo1, Rbm39, Phf20, Rpl21-ps9, ENSMUSG00000088637, Aar2, Ndrg3, Mtcl2, Rbl1, Manbal, ENSMUSG00000087445, Blcap, Ctnnbl1, Tti1, Rprd1b, Ralgapb,
Actr5, Sack1d, Dhx35, Gm14221, Zhx3, Sgk2, Mybl2, Oser1, ENSMUSG00000053353, Gm11455, Slpi, Sys1, Pigt, Gm25512, Wfdc13, Snx21, Zswim1, Neurl2, Zmynd8, ENSMUSG00000085129, Cse1l, Gm17096, Znfx1, Zfas1, Gm25878,
ENSMUSG00000098430, Rnf114, Gm11476, Cebpb, ENSMUSG00000087684, Mocs3, Dpm1, ENSMUSG00000093752, 4930470P17Rik, Rtf2, LOC118568483, Gm18917, Gnasas1, ENSMUSG00000098342, ENSMUSG00000098535, Nelfcd, Gm14326, Lsm14b, Mtg2, Osbpl2, Gmeb2, Gm14496, Gm17308, ENSMUSG00000103881, Pex2,
Zbtb10, Gm38001, Impa1, E2f5, Ca1, Mtfr1, ENSMUSG00000082766, ENSMUSG00000048106, Cp, Hps3, Hltf, Gyg1, Cpb1, Gm43672, Ghsr, Fndc3b, 1700112D23Rik, Rpl22l1, ENSMUSG00000103827, Gm33051, Mannr, Mecom, Gm37024, Phc3, Prkci,
Skil, Pik3ca, Zfp639, Gm37592, Gnb4, Ttc14, Gm43205, Gm17835, ENSMUSG00000083388, Exosc9, Bbs7, Bltp1, ENSMUSG00000083353, Nudt6, Gm42752, Gm42753, Gm42751, ENSMUSG00000105359, Hspa4l, Plk4, Abhd18, 6430590A07Rik, Larp1b, Gm22043, ENSMUSG00000105258,
Jade1, D3Ertd751e, Sclt1, Gm37268, Gm29741, Pcdh18, Gm37854, Noct, 4930577N17Rik, Elf2, Gm38334, Mgst2, Gm37342, ENSMUSG00000065070, ENSMUSG00000104161, Gm38055, Gm30074, Gm20402, Cog6, Gm42901, Gm43804, Gm43805, Nhlrc3, Proser1, Gm5641,
Spart, Gm9831, Gm42608, Tm4sf1, Wwtr1, Gm26671, Commd2, Rnf13, Pfn2, ENSMUSG00000106553, Gpr87, Mbnl1, Gpr149, Mme, Lekr1, Gm37078, ENSMUSG00000097968, Shox2, Lxn, Gm17641, Mir15b, Mir16-2, Ppm1l, Rpl32-ps1, Gm37685,
Gm37256, Rapgef2, Fnip2, ENSMUSG00000103564, Etfdh, Gask1b, ENSMUSG00000102191, Glrb, Gm42476, ENSMUSG00000103695, Ctso, Asic5, Mnd1, Trim2, Tmem154, Gm42812, Gatb, ENSMUSG00000085527, ENSMUSG00000077517, Sh3d19, Gm25188, Snord73a, Rps3a1, Gm37933, Mettl25b,
Isg20l2, Gpatch4, 1700113A16Rik, Cct3, Tsacc, Mir7011, Lmna, ENSMUSG00000074479, Dap3, Muc1, Efna1, Pmvk, Adar, Ube2q1, 4632404H12Rik, Gm24608, Mir7669, Rab13, Rps27, Gm45477, Npr1, Ilf2, S100a3, S100a10, ENSMUSG00000105708,
Gm42464, Tdrkh, Mrpl9, Oaz3, Snx27, Pogz, Rfx5, Gm15265, Zfp687, ENSMUSG00000085956, Psmd4, Lysmd1, Scnm1, Cdc42se1, Mllt11, Prune1, Mindy1, Setdb1, Arnt, Ctss, Golph3l, Gm42671, Rprd2, Prpf3, Gm26594,
Aph1a, Gm43554, Mtmr11, Bola1, H2ac21, H2ac20, Gm15444, ENSMUSG00000106431, H2bc21, H3c15, Gm42743, H3c13, H2bc18, ENSMUSG00000064796, Terc, Gm43534, Txnip, Acp6, Prkab2, Notch2, Wars2, Gm43024, Gm18982, Gm43120, Gm12485,
Gm43463, ENSMUSG00000106227, Igsf3, Gm42941, Vangl1, ENSMUSG00000089916, A230001M10Rik, Gm42679, Csde1, Nras, Dennd2c, Trim33, Gm43061, Gm25199, Olfml3, Gm10964, Gm43149, Gm15471, Phtf1, Gm42696, Gm42699, Gm42702, Gm43259, Gm43260, ENSMUSG00000105659,
St7l, Capza1, Kcnd3, Kcnd3os, Ddx20, Or11i1, Lamtor5, Slc16a4, Strip1, ENSMUSG00000078604, ENSMUSG00000105872, Gnai3, Sars1, ENSMUSG00000088185, Gm43435, ENSMUSG00000092718, Taf13, Clcc1, Gpsm2, ENSMUSG00000105371, S1pr1, Gm9889, Dph5, A930005H10Rik, Mir669n,
Extl2, ENSMUSG00000105729, Rtca, Dbt, Gm42457, Gm42893, Slc72a1, Slc35a3, Gm29736, ENSMUSG00000093054, Gm43300, Cnn3, Gm42928, Gm42929, Abcd3, Abca4, Bcar3, Gm42836, Pde5a, Usp53, Sec24d, Gm17225, Gm43011, ENSMUSG00000086679, Gm42515,
Gm42514, Alpk1, Tifa, Gm43653, Gm43652, Fam241a, Gm43824, Pitx2, Elovl6, Gm35986, Egf, Sec24b, Ostc, Rpl34, Gm42997, Lef1, Gm42449, Ints12, Gstcd, Mir1895, ENSMUSG00000097031, Bdh2, Ube2d3, 4930539J05Rik, Gm9408,
Gm567, H2az1, ENSMUSG00000105676, Gm43691, 4930579F01Rik, Adh7, Adh1, Adh4, Gm43724, Eif4e, Mir1956, Gbp7, Gm24728, Lmo4, ENSMUSG00000104903, ENSMUSG00000106057, ENSMUSG00000064960, ENSMUSG00000106361, Ddah1, 2410004B18Rik, Gm22078, Ssx2ip, Prkacb, Adgrl2, Gm43573,
4930555A03Rik, Ptgfr, Fubp1, Dnajb4, Gm43185, Rabggtb, Gm43400, Gm38139, Gm5285, Negr1, ENSMUSG00000085084, Gm6520, Lrrc40, Gm43362, Lrrc7, Gm23941, ENSMUSG00000099186, Gm24016, Chchd7, Bpnt2, Sdcbp, ENSMUSG00000086233, Cfap418, ENSMUSG00000106355, Trp53inp1,
Ccne2, Fsbp, ENSMUSG00000080663, Pdp1, Tmem67, Rbm12b2, ENSMUSG00000082676, ENSMUSG00000080359, Runx1t1, Pip4p2, Nbn, Pnisr, Coq3, Faxc, Fbxl4, Gm11897, Map3k7, Casp8ap2, Lyrm2, Pnrc1, Gm25623, ENSMUSG00000095588, Zfp292, Aco1, Dnaja1,
Mir207, ENSMUSG00000094959, Mir5123, Gm26084, Ubap1, Dctn3, Galt, Tpm2, Hint2, Grhpr, Polr1e, Dcaf10, Shb, Tdrd7, Gm12444, Trmo, Nans, Tgfbr1, Erp44, Invs, Cavin4, 4930522O17Rik, ENSMUSG00000081504, ENSMUSG00000084404, Klf4,
ENSMUSG00000082613, Frrs1l, Ptpn3, Pakap, ENSMUSG00000089286, ENSMUSG00000073846, Gng10, Rpsa-ps11, Ugcg, Gm12529, Ptbp3, Hsdl2, Snx30, Slc31a2, Prpf4, Cdc26, Wdr31, Hdhd3, Alad, Rgs3, Orm1, Orm2, Tmem268, Pappa, Tlr4,
Cdk5rap2, Gm11250, Tle1, C630043F03Rik, Lurap1l, Mpdz, ENSMUSG00000084718, ENSMUSG00000084851, Rps6, ENSMUSG00000093065, Mllt3, Focad, ENSMUSG00000054351, Gm49890, Gm49891, Wincr1, ENSMUSG00000083377, Elavl2, Gm12654, Caap1, Tek, Mysm1, ENSMUSG00000086251, ENSMUSG00000052767, ENSMUSG00000084939,
Fggy, Gm20651, Gm12697, Patj, Dock7, Gm12681, Alg6, Jak1, Gm12801, Gm12797, Mier1, Dnai4, Gm44037, Oma1, Plpp3, ENSMUSG00000086172, Dhcr24, Pars2, Ttc4, Cyb5rl, Gm12850, Glis1, Czib, Coa7, Btf3l4,
Kti12, Gm12736, Nrdc, ENSMUSG00000088014, Osbpl9, Eps15, Skint11, Trabd2b, Stil, Mknk1, Tmem275, Nsun4, Lrrc41, Uqcrh, Rad54l, Mast2, Tmem69, Tesk2, Mutyh, Toe1, Urod, Hectd3, Eif2b3, Dynlt4, Btbd19,
Plk3, Tmem53, Armh1, Rnf220, Eri3, Dph2, 9530034E10Rik, St3gal3, Med8, Szt2, Elovl1, Gm12864, Gm12898, Gm12955, Gm12957, Gm12959, Scmh1, Zfp69, Ppt1, Trit1, Nt5c1a, Pabpc4, Bmp8a, Macf1, Ndufs5,
Akirin1, Utp11, Yrdc, 1110065P20Rik, Snip1, Oscp1, Thrap3, Gm25323, Ago3, Gm12934, Psmb2, Sfpq, Tmem35b, Gm22221, Gjb4, Ak2, Zbtb8a, Ptp4a2, Col16a1, ENSMUSG00000085517, Zcchc17, Snrnp40, Phactr4, Med18, Sesn2,
Ppp1r8, Stx12, Fam76a, Gpn2, Pigv, Aunip, Mtfr1l, Syf2, Clic4, Srrm1, Nipal3, ENSMUSG00000088179, Pnrc2, Fuca1, Eloa, ENSMUSG00000082711, Cdc42, ENSMUSG00000101493, Szrd1, ENSMUSG00000093180, Spen, Pramel12, Gm13230, Rps19-ps3, Zfp933,
Miip, Fv1, Nppb, Mad2l2, Mtor, Srm, Gm15969, Kif1b, Gm13067, Slc2a5, ENSMUSG00000087094, ENSMUSG00000089292, Park7, Gm9768, Icmt, Kcnab2, Nphp4, Gnb1, Atad3a, Atad3aos, Sdf4, B3galt6, 9430015G10Rik, ENSMUSG00000105800, ENSMUSG00000104891,
Wdr46-ps, Gm43577, ENSMUSG00000105864, Cdk14, Steap2, Steap1, ENSMUSG00000086528, Gm15730, Dbf4, Slc25a40, Crot, ENSMUSG00000099209, Gm37153, Gm24666, Sema3a, Gm42676, Speer4cos, Phtf2, Tmem60, Gm22490, Gsap, Gm43215, Fam185a, Napepld, Dnajc2,
Psmc2, Gm43110, Orc5, 6030443J06Rik, ENSMUSG00000088170, Srpk2, Nup42, Abcb8, Slc4a2, Fastk, Nub1, Gm26648, Rheb, ENSMUSG00000092344, 1700096K18Rik, Mnx1, Hadha, Hadhb, Mir1960, Selenoi, Cenpa, Agbl5, Khk, Slc5a6, Atraid,
Gm9924, ENSMUSG00000101678, Gtf3c2, Ppm1g, Nrbp1, Zfp512, ENSMUSG00000106950, Gpn1, Gm43660, Mir3473e, Babam2, Gm43312, ENSMUSG00000107277, Pisd, Prr14l, ENSMUSG00000081618, Maea, Slbp, ENSMUSG00000106834, Poln, Haus3, Gm42867, ENSMUSG00000085166, Rgs12, 4930478P22Rik,
Trmt44, Acox3, Gm42507, Mrfap1, Wfs1, Gm20052, Wdr1, ENSMUSG00000107193, Gm42553, Gm43020, Gm43184, Med28, Lcorl, ENSMUSG00000105459, Gm42536, Gm43606, Gm43176, Sod3, Stim2, Pcdh7, Gm42635, Gm42481, Gm43837, Gm43836, Gm3716,
Klf3, Tlr1, Tlr6, Fam114a1, Mir574, Tmem156, Klhl5, Wdr19, Gm43289, Smim14, Gm43552, ENSMUSG00000107195, Ube2k, Gm42725, Gm42729, ENSMUSG00000107050, N4bp2, ENSMUSG00000106978, Chrna9, Rbm47, Gm16273, ENSMUSG00000106706, ENSMUSG00000082420, Tmem33, Gm40314,
Slc30a9, Gm42569, Gm25768, Gm43815, Zar1, ENSMUSG00000106136, 1700071G01Rik, Gm42733, ENSMUSG00000107272, Gm43799, Sgcb, Gm43416, Gm15981, Gm42575, Pdgfra, Srd5a3, ENSMUSG00000083152, Gm42666, Exoc1l, Aasdh, Arl9, ENSMUSG00000094833, Tmprss11f, Tmprss11b, Tmprss11e,
ENSMUSG00000105240, Utp3, Rufy3, Ankrd17, Cxcl1, Mthfd2l, Ereg, Gm19610, Gm19619, Odaph, Cdkl2, Gm22728, G3bp2, Gm43040, U90926, ENSMUSG00000088777, Gm6450, Gm22915, Septin11, Gm43173, Ccng2, Cnot6l, 5430416N02Rik, ENSMUSG00000098711, ENSMUSG00000098793,
Gm42690, Cops4, ENSMUSG00000087786, Mrps18c, Helq, Gm43511, Abraxas1, Gm43514, ENSMUSG00000106586, Arhgap24, Scpppq1, Sparcl1, ENSMUSG00000097877, Gm55006, ENSMUSG00000096561, Gm26519, ENSMUSG00000106438, Lrrc8b, ENSMUSG00000105826, Zfp326, Gm26872, ENSMUSG00000099061, Gm29464, Gm22557, Btbd8,
Evi5, Gtpbp6, Pgam5, Pole, Pxmp2, Gm42595, ENSMUSG00000095178, Gm26079, Gm43676, Gm43119, E130006D01Rik, Tpst2, Sart3, Iscu, Myo1h, Kctd10, Ube3b, Ankrd13a, Git2, Gm9936, Oasl2, Sppl3, Gm13831, Rnf10, Dynll1,
ENSMUSG00000086368, Cox6a1, ENSMUSG00000107288, Sirt4, ENSMUSG00000081282, Bicdl1, Gm14508, Gm13839, ENSMUSG00000086945, Taok3, Pebp1, Gm26411, Fbxw8, Spring1, Rnft2, Gm43785, Gm43051, ENSMUSG00000086847, Slc8b1, Ddx54, Rita1, Oas1c, Oas1b, Ptpn11, Acad12,
Pheta1, ENSMUSG00000104719, Ppp1cc, Vps29, Rad9b, Arpc3, Gm43360, Ift81, Camkk2, Gm43684, Rnf34, Morn3, Rhof, AI480526, Bcl7a, ENSMUSG00000087336, Diablo, Rsrc2, Hcar2, Denr, Gm37939, Abcb9, Mphosph9, Mtrfr, Gm37415,
Kmt5a, Ncor2, Slc15a4, Gm43474, Sfswap, ENSMUSG00000104873, Mrps17, Nipsnap2, Sumf2, Chchd2l2, Nupr2, Crcp, Asl, Tpst1, Tmem248, Gm6598, Gtf2i, Limk1, Nsun5, Hip1, Por, Styxl1, Mdh2, Ywhag, Polr2j,
Fis1, Vgf, Mir7036, Srrt, Mospd3, ENSMUSG00000105408, ENSMUSG00000081228, Ppp1r35, Mepce, Zcwpw1, Zscan21, Cops6, Gper1, Zfand2a, Psmg3, Gm26938, Gm43195, Mrm2, Nudt1, Snx8, Eif3b, Ttyh3, Brat1, Wipi2, Tnrc18,
Rnf216, Zdhhc4, ENSMUSG00000089889, Grid2ip, Kdelr2, Gm20635, Gm42502, Rac1, ENSMUSG00000093856, Ocm, Dmrt1i, Smurf1, Atp5mf, Zkscan5, D5Ertd605e, Gm42883, 4930505K14Rik, Katnal1, 8430423G03Rik, Gm42788, Uspl1, Mm2pr, Alox5ap, Gm43151, Hsph1,
ENSMUSG00000106674, Gm24630, Vmn2r18, Rfc3, Bet1, Pon2, Mios, Rpa3, Umad1, Gm45062, Glcci1, Coxfa4, Gm6578, Thsd7a, Gpr85, Smim30, 1110019D14Rik, ENSMUSG00000108205, Gm43924, Gm4876, Gm29591, Met, Ing3, Ndufa5, Asb15,
Pot1a, Gm37940, Mir129-1, Gm25589, Hilpda, Flnc, Atp6v1f, Gm43029, Zc3hc1, Klhdc10, Tmem209, Ssmem1, ENSMUSG00000086854, Mest, ENSMUSG00000085321, Mir29b-1, Mir29a, 2210408F21Rik, ENSMUSG00000087356, Slc35b4, Akr1b1, Akr1b8, Cald1, ENSMUSG00000060411, Cyren,
Wdr91, Stmp1, 1700065J11Rik, Mtpn, Trim24, D630045J12Rik, Ubn2, Fmc1, Tbxas1, Gm23010, Slc37a3, Mrps33, Agk, Ssbp1, Tas2r137, Casp2, Gm4877, Gm17472, Ezh2, Gm25283, Zfp212, Zfp746, Lrrc61, ENSMUSG00000044867, Gpnmb,
C530044C16Rik, Gm6559, Skap2, Gm44077, ENSMUSG00000085412, ENSMUSG00000085696, Hoxa3, Gm28308, Hoxa7, ENSMUSG00000102373, Gm24355, Hibadh, Tax1bp1, Gm43966, Gm5306, Scrn1, Znrf2, Ggct, Gars1, Pde1c, Nt5c3, ENSMUSG00000108260, Ppm1k, Abcg2, Gm44289,
ENSMUSG00000107869, Rpia, Eif2ak3, Krcc1, Gm44130, Chmp3, ENSMUSG00000107406, Kdm3a, Immt, Gm44771, Polr1a, Ptcd3, St3gal5, 0610030E20Rik, Rnf181, Mat2a, Particl, Retsat, Elmod3, ENSMUSG00000107610, Kcmf1, Suclg1, Pole4, Pcgf1, Rtkn,
Dctn1, ENSMUSG00000108525, Nagk, Gm44012, Sfxn5, ENSMUSG00000040078, Tprkb, Nat8f1, Add2, Gm44941, Pcbp1, 1600020E01Rik, Gm44369, Snrnp27, Nfu1, Gm44415, Rab43, Copg1, Rab7, Rpn1, Gm43937, Abtb1, Gm15612, Gm44207, Txnrd3,
Vmn1r40, Vmn1r41, Vmn1r-ps26, Vmn1r44, Vmn1r49, Vmn1r50, ENSMUSG00000108181, Tmem43, Chchd4, Xpc, Lsm3, Slc6a6, Gm43997, Mitf, Foxp1, Gm33201, Gm44108, Shq1, Pdzrn3, Gm44169, Crbn, Sumf1, Gm44101, Srgap3, Gm44081,
Gm23244, Gm22591, Brpf1, Gm43935, Jagn1, Gm44199, Irak2, Gm43963, Gm43912, Tamm41, Rpl32, Snora7a, Zfand4, Hnrnpf, Gm43863, ENSMUSG00000093105, Zfp248, Cacna1c, Dcp1b, Rad52, ENSMUSG00000097831, Ccdc77, Usp18, Gm44148, Aicda,
Gm16556, Lpcat3, Phb2, Emg1, Grcc10, Rnu7, Nop2, ENSMUSG00000030337, Gm24175, Gm44259, Tnfrsf1a, Rad51ap1, Ferry3, Gm43636, ENSMUSG00000107060, Tspan9, Tead4, Tulp3, Stambp-ps1, ENSMUSG00000107946, Gm15987, ENSMUSG00000098359, Clec2d, 2310001H17Rik, Gm43914,
Clec7a, Smim10l1, ENSMUSG00000107728, Borcs5, Dusp16, Cdkn1b, Ddx47, Gm19434, Emp1, Gm44258, Dera, ENSMUSG00000088239, Pyroxd1, C2cd5, 4930579D09Rik, Etfrf1, Kras, Gm15706, ENSMUSG00000087204, Lmntd1, ENSMUSG00000085658, Fgfr1op2, Stk38l, Smco2, ENSMUSG00000086019,
Ergic2, 4732416N19Rik, Etfbkmt, Gm29708, Ndufa3, Cnot3, ENSMUSG00000085039, Leng1, Gm15929, Leng8, D030047H15Rik, Leng9, Hspbp1, Kmt5c, Gm24537, Zfp580, Zfp787, Gm45841, Zfp954, Gm44697, ENSMUSG00000110243, Gm18193, ENSMUSG00000109724, Chmp2a, Bicra,
Gm45508, Gm29442, Gm5586, Slc1a5, Pnma8b, ENSMUSG00000108807, ENSMUSG00000086533, Fbxo46, Qpctl, Snrpd2, ENSMUSG00000108854, Ercc1, Clptm1, Gm16184, Pvr, Rpl7a-ps8, Zfp111, Zfp93, Zfp61, Zfp428, Arhgef1, Megf8, Lipe, 4732471J01Rik, Egln2,
Sptbn4, Blvrb, Prx, ENSMUSG00000087371, Hipk4, Zfp60, Zfp59, Fbl, Timm50, Supt5, Zfp36, Paf1, Med29, Hnrnpl, Yif1b, Zfp790, ENSMUSG00000063623, Zfp260, Zfp146, Gm5113, Capns1, Gm26810, Alkbh6, ENSMUSG00000109049, Hamp,
Gramd1a, Gm10640, Gm12758, ENSMUSG00000086526, Gm44567, ENSMUSG00000086184, Pepd, Cebpg, ENSMUSG00000108333, Gm35611, E130304I02Rik, Gm22203, Gm44573, Zfp788, Zfp715, Etfb, Etfbl, Zfp175, Zfp719, Ceacam18, ENSMUSG00000108783, Fuz, Ap2a1, Scaf1, Rras,
Nosip, Prrg2, Snrnp70, Gys1, Ruvbl2, Nucb1, ENSMUSG00000003271, ENSMUSG00000109602, Tsg101, Spty2d1, Gm32031, Gm7336, Gm29296, Gm45235, Gas2, Ccdc179, Atp10a, Gm44560, Gm25499, ENSMUSG00000093019, A230057D06Rik, Mir6416, Tm2d3, Selenos, Gm45081,
Gm44752, Mir7057, Lrrk1, Lins1, Mef2a, ENSMUSG00000109329, ENSMUSG00000109342, Lrrc28, Gm38584, ENSMUSG00000101559, ENSMUSG00000109021, Gm44808, ENSMUSG00000066697, Gm36633, 1700011C11Rik, Gm28744, ENSMUSG00000108345, Rgma, A730056A06Rik, Gm44645, Gm44686, Chaserr, Gm44734, Gm44738, Klhl25,
Mfge8, Ap3s2, ENSMUSG00000097699, Prc1, Unc45a, ENSMUSG00000091989, Blm, Crtc3, Rps17, Ramac, Gm45867, ENSMUSG00000089111, A530021J07Rik, Mesd, Gm49493, Arnt2, Fah, Zfand6, 2610206C17Rik, AI314278, Hikeshi, 2310010J17Rik, Gm45220, ENSMUSG00000109037, Ccdc90b,
Ankrd42, Gm37008, Rab30, ENSMUSG00000074024, Ints4, Tsku, Emsy, Serpinh1, Gdpd5, Neu3, Pold3, Ppme1, C2cd3, Plekhb1, ENSMUSG00000110195, ENSMUSG00000110301, Clpb, Inppl1, Lamtor1, Tomt, Lrrc51, Xntrpc, Rnf121, Xndc1, Trpc2,
Rrm1, Or52k2, Cavin3, Gm45667, Dnhd1, Taf10, Or2ag1, Ppfibp2, Ascl3, Tmem9b, 4930431P19Rik, ENSMUSG00000094713, Gm23100, 1600010M07Rik, Gm21123, Eif4g2, Parva, Tead1, Gm45614, Psma1, Cyp2r1, 1110004F10Rik, ENSMUSG00000087621, Nucb2, Gm44652,
Tmc5, Gde1, Gm44763, Thumpd1, Acsm3, Lyrm1, Uqcrc2, Gm45112, Mosmo, ENSMUSG00000097343, Eef2k, ENSMUSG00000053358, Gm44901, Otoa, Arhgap17, Atxn2l, Cln3, Aldoa, Tlcd3b, Ino80e, Hirip3, Taok2, Cd2bp2, Sephs2, Gm44729,
Zfp764, Fbrs, Gm21974, Vkorc1, ENSMUSG00000108696, Armc5, Zfp696, Tial1, Inpp5f, Gm43580, Tacc2, Gm44625, Bub3, Oat, Fam53b, Zranb1, ENSMUSG00000110282, Edrf1, ENSMUSG00000050066, Nps, Mki67, Gm45514, 9430038I01Rik, Ppp2r2d, Mapk1ip1,
Gm16201, Adam8, Echs1, Ifitm6, B4galnt4, Hras, Lrrc56, Taldo1, Pnpla2, Gm38321, Gm44998, Dhcr7, Tpcn2, Insr, Arhgef18, Evi5l, Map2k7, Gm49320, Snapc2, Shcbp1, Gm44908, ENSMUSG00000109056, Gm45076, ENSMUSG00000108941, Abhd13,
Lig4, Gm44789, Gm32540, Col4a1, Col4a2, Ing1, Ankrd10, Mir7238, Arhgef7, Mcf2l, Mir9768, Rasa3, Gm7669, Angpt2, Xkr5, Gm10060, 6820431F20Rik, 2610005L07Rik, ENSMUSG00000110574, Atp7b, Alg11, Nek3, Smim19, Vdac3, Gm15346,
Ap3m2, ENSMUSG00000054822, Kat6a, ENSMUSG00000103925, Tacc1, Ddhd2, Gm17484, Gm45411, Hook3, Rnf170, Gm45692, 2310008N11Rik, ENSMUSG00000109603, Nrg1, Ppp2cb, Gsr, Gtf2e2, ENSMUSG00000049476, Gm26978, Leprotl1, ENSMUSG00000110015, Gm35021, ENSMUSG00000110116, ENSMUSG00000110321, Dlc1,
Micu3, Mir7666, Pcm1, Lrp2bp, Cfap97, Gm45693, ENSMUSG00000098402, Wwc2, Dctd, Fbxo8, Cep44, Hdnr, ENSMUSG00000109697, Sap30, Hmgb2, ENSMUSG00000110238, Gm45359, Mfap3l, Gm23329, ENSMUSG00000045746, Gm45483, Gm16178, 1700001D01Rik, Gm45418, Gm24580,
Msmo1, Tmem192, Gm45242, ENSMUSG00000064905, Npy1r, Naf1, Nat2, 1700125H03Rik, Csgalnact1, ENSMUSG00000110514, Gm10033, Zfp869, Gmip, Cope, Ddx49, Uba52, Fkbp8, Kxd1, Gm45546, Lsm4, Pde4c, Arrdc2, Map1s, Myo9b, Haus8,
Babam1, Ushbp1, Zfp961, Tpm4, Fam32a, Eps15l1, Gm45779, Gm45791, Hmgxb4, Tom1, Gm45822, Mcm5, Arhgap10, ENSMUSG00000097882, Prmt9, Tmem184c, Gm45714, Gm8077, Gm8079, Anapc10, Abce1, Gm45435, Gm45434, Gm17072, Noazfp,
Scoc, Tecr, Dnajb1, Gipc1, Asf1b, Gm10644, Rfx1, C330011M18Rik, Podnl1, Cc2d1a, Gm26887, Zswim4, Calr, ENSMUSG00000087685, Farsa, Gcdh, Tnpo2, ENSMUSG00000110386, Gm45316, Mylk3, Itfg1, Phkb, ENSMUSG00000074178, Siah1a, N4bp1,
Gm27016, Cnep1r1, Gm45504, Chd9, Gm45640, Gm6658, Aktip, Rpgrip1l, Fto, Gm45290, Irx3, ENSMUSG00000046413, Gapdh-ps16, Amfr, Bbs2, Arl2bp, Gm7418, Gm45853, Gm31518, Gins3, B3gnt9, Matcap1, ENSMUSG00000110611, Fhod1, Atp6v0d1,
ENSMUSG00000104168, Agrp, Gm5914, Cenpt, Nutf2, ENSMUSG00000110586, Pskh1, Slc7a6, Slc7a6os, Prmt7, ENSMUSG00000054069, Tango6, Rpl10-ps2, Vps4a, Gm16208, Cog8, Nip7, Terf2, Mir7075, Nqo1, Wwp2, Txnl4b, Dhx38, Chst4, Cog4,
Sf3b3, St3gal2, Ddx19b, Aars1, Mir1957b, Zfp1, Tmem170, Kars1, Terf2ip, 4933408N05Rik, Taf1c, Meak7, Mir7687, ENSMUSG00000097783, Fbxo31, Zcchc14, Gm27030, Klhdc4, ENSMUSG00000077421, Banp, Gm27011, Cdt1, Rpl13, Spire2, Tcf25,
Afg3l1, ENSMUSG00000095723, Ccsap, Gm15775, Arv1, Ttc13, Gm45709, Egln1, Gm45874, Coa6, Irf2bp2, ENSMUSG00000110498, Gm45746, Gm32856, Gm10722, Gm11168, Gm10720, Gm10719, Gm10718, Gm10717, Gm17535, Gm10715, Mir101c, Alkbh8, Cwf19l2,
Kbtbd3, Aasdhppt, Casp12, Dcun1d5, Gm47741, Birc2, Jrkl, Maml2, Cep57, Fam76b, ENSMUSG00000074508, Mre11a, Ankrd49, Zfp26, Eif3g, Atg4d, Qtrt1, Gm16853, Tmed1, Carm1, Plppr2, Swsap1, Prkcsh, Odad3, Bbs9,
Dpy19l1, Gm47772, Gm5120, Acad8, Thyn1, Prdm10, ENSMUSG00000106368, Gm22060, Ets1, Gm27240, Dcps, Tirap, Srpra, Foxred1, Pate1, Ei24, Msantd2, Gm47347, Gm48129, Gm48127, Gm5055, ENSMUSG00000111504, Gm16095, ENSMUSG00000111189, Gm48710,
Mir100hg, Gm8707, ENSMUSG00000111511, Arhgef12, Oaf, Nectin1, A030010E16Rik, ENSMUSG00000111283, Gm47345, Usp2, Cbl, H2ax, ENSMUSG00000105072, Gm48853, Cenatac, Arcn1, Cep164, Sik3, Nxpe4, Gm5617, Rbm7, Ttc12, Dlat, 2310030G06Rik, Pou2af2,
AI593442, Gm47981, ENSMUSG00000032048, Poglut3, 4930550C14Rik, Npat, Atm, Cul5, Mir5710, Psma4, AY074887, Gm47887, Fbxo22, Peak1, Gm36940, Hmg20a, ENSMUSG00000074284, Ppcdc, Scamp2, Stoml1, Loxl1, Tbc1d21, 1700072B07Rik, ENSMUSG00000103486, Nptn,
Gm47271, Arih1, Celf6, Myo9a, Senp8, ENSMUSG00000094201, 2300009A05Rik, Gm16759, Dis3l, Hacd3, Parp16, Spg21, Zfp609, Gm23428, Rps27l, Lactb, Tpm1, Rnf111, Sltm, Gm37879, Gm19353, Nedd4, Tmod2, Cilk1, C920006O11Rik,
Gsta1, Gsta13, Gsta5, Gsta2, Cd109, ENSMUSG00000091147, Cox7a2, Cdc50a, 4930429F24Rik, Myo6, ENSMUSG00000111774, Gm29164, Gm22830, Rwdd2a, Pgm3, Gm38230, Me1, Tbx18, Snx14, Gm20537, Syncrip, Zfp949, Plscr1, Plscr4, Plod2,
B430319G15Rik, ENSMUSG00000065346, ENSMUSG00000101615, ENSMUSG00000084701, ENSMUSG00000100522, Slc25a36, ENSMUSG00000084911, Nmnat3, ENSMUSG00000051074, ENSMUSG00000098939, Mras, Armc8, Nck1, Gm38297, Gm37962, Cdv3, Nphp3, Gm33054, Mrpl3, Aste1, Nek11, Rpl29, Abhd14b, Abhd14a, Rad54l2,
Dcaf1, Tmem115, Rassf1, Gm38150, Rbm5, Ip6k1, 4930535L15Rik, 4930447F24Rik, Lamb2, Impdh2, Slc26a6, Map4, Mir6236, Ccdc12, Gm42470, Lrrfip2, Clasp2, Ubp1, Crtap, Cmc1, Gm17399, Oxsr1, Rpl14, Gm47117, Gm47122,
Abhd5, Gm47133, 1110059G10Rik, Kif15, Sacm1l, Lztfl1, Ppp2r3d, Clcn5, Fundc1, Gm14636, Araf, Steep1, Rpl39, C1galt1c1, Gm7190, ENSMUSG00000104879, Gm24038, Gpr119, ENSMUSG00000086704, Hprt1, ENSMUSG00000087365, Plac1, Pabir2, Cd99l2, Naa10,
Flna, Dkc1, F8, Gk, Cxcr3, Gm14848, Gm14860, Ftx, ENSMUSG00000099126, Uprt, 5530601H04Rik, Atrx, ENSMUSG00000093916, 2810403D21Rik, Hmgn5, Gm14939, Cstf2, Trmt2b, Timm8a1, Rpl36a, Gla, Zmat1, Gprasp1, Armcx5, ENSMUSG00000083053,
Pwwp3b, Mid2, Psmd10, Atg4a, Acsl4, Chrdl1, Pak3, ENSMUSG00000105967, Capn6, Alg13, Il13ra2, Luzp4, Gm15099, Tsr2, ENSMUSG00000081331, Huwe1, Kdm5c, Nbdy, ENSMUSG00000109128, Spin2c, ENSMUSG00000089342, Sh3kbp1, S100g, Ap1s2, Pir,
ENSMUSG00000089471, Trappc2, Tceanc, Gm15726
